# mir-154

Organism: Mus musculus
Source: miEAA, miRBase Family precursor

microRNAs (13):
mmu-mir-154, mmu-mir-300, mmu-mir-323, mmu-mir-369, mmu-mir-377, mmu-mir-381, mmu-mir-382, mmu-mir-409, mmu-mir-410, mmu-mir-487b, mmu-mir-494, mmu-mir-496a, mmu-mir-539
